GO term: acetyltransferase activity
Species: Schizosaccharomyces pombe
Database: Gene Ontology annotations
Description: Catalysis of the transfer of an acetyl group to an acceptor molecule.
Identifier: GO:0016407
Synonyms: acetylase activity
Parent terms: is a acyltransferase activity, transferring groups other than amino-acyl groups
Child terms with annotated genes: N-acetyltransferase activity (23); O-acetyltransferase activity (5); S-acetyltransferase activity (2); C-acetyltransferase activity (1); tRNA uridine(34) acetyltransferase activity (1)
Aspect: molecular function
Evidence codes: IEA electronic annotation

Genes annotated directly (1):
- SPOM_SPAC18B11.09C (serine O-acetyltransferase activity): enables, IEA

Further genes annotated to more specific terms (31):
aca1 cwf24 cys2 elp3 erg10 eso1 fas1 gcn5 gna1 hat1 lat1 met6 mst1 mst2 naa10 naa20 naa30 naa40 naa50 nat10 rtt109 sct1 sfc9 SPOM_SPAC1002.07C SPOM_SPAC1039.08
SPOM_SPAC18B11.03C SPOM_SPAC9.02C SPOM_SPBC1271.07C SPOM_SPBC577.03C SPOM_SPCC550.08 taf1
